Organism: Mus musculus
Source: Enrichr library MGI Mammalian Phenotype 2017
Set type: genes associated with a phenotype

Genes (79):
Spint1 Ubr2 Mis18a Brd2 Topbp1 G6pdx Prickle1 Dot1l CDK11A Polb Gclc Mcm10 Lemd3 Hand2 Ptpmt1 Dad1 Htt Daxx Cops5 Chek1 Mad2l1 Becn1 Mpi Gadd45gip1 Ttn
Ubr5 Ctcf Rbx1 Tjp2 Clpp Thoc1 Fxn Vegfa Fbxl5 Foxa2 Lama1 Raf1 Etv2 Srrt Rheb Rnf7 Hif1a Stip1 Traip Tpt1 Terc Bub1b Rnaseh1 Adar Kat7
Eloa Mdm4 Nabp2 Cpap Mapk14 Cdk7 Npm1 Slk Paxip1 Rev3l Slc8a1 Tjp1 Xrcc2 Aurkb Kat2a Ddx11 Tsc1 Notch2 Rest Hus1 Mga Amn Hnf4a Gata6 Suz12
Dhx9 Cdc20 Gng5 Aifm1

Gene list: MP:0013504 increased embryonic tissue cell apoptosis
